# Hypoacetylaspartia

Organism: Rattus norvegicus
Source: PathWhiz, Enrichment Map gene sets
Note: members projected from human orthologs

Genes (12):
- Abat (4-aminobutyrate aminotransferase)
- Adsl (adenylosuccinate lyase)
- Asl (argininosuccinate lyase)
- Asns (asparagine synthetase (glutamine-hydrolyzing))
- Aspa (aspartoacylase)
- Asrgl1 (asparaginase and isoaspartyl peptidase 1)
- Ass1 (argininosuccinate synthase 1)
- Cad (carbamoyl-phosphate synthetase 2, aspartate transcarbamylase, and dihydroorotase)
- Dars1 (aspartyl-tRNA synthetase 1)
- Ddo (D-aspartate oxidase)
- Gad1 (glutamate decarboxylase 1)
- Nars1 (asparaginyl-tRNA synthetase 1)

Identifier: PW000094
